Human immunodeficiency virus type 1 (WMJ2 ISOLATE): curated Gene Ontology annotations
Source: UniProt-GOA
Evidence codes: ISS sequence or structural similarity

clathrin-dependent endocytosis of virus by host cell (biological process, GO:0075512)
- env (Envelope glycoprotein gp160): involved in, ISS

fusion of virus membrane with host plasma membrane (biological process, GO:0019064)
- env: involved in, ISS

viral protein processing (biological process, GO:0019082)
- env: involved in, ISS

virion attachment to host cell (biological process, GO:0019062)
- env: involved in, ISS

host cell plasma membrane (cellular component, GO:0020002)
- env: located in, ISS
- gag (Gag polyprotein): located in, ISS

virion membrane (cellular component, GO:0055036)
- gag: located in, ISS
